# abca3

Organism: Homo sapiens
Source: Harmonizome dataset GeneRIF Biological Term Annotations
Set type: biological term
Association: gene-biological term associations from literature-supported statements describing functions of genes
Measurement: association by literature curation

ATP-binding cassette, sub-family A (ABC1), member 3. The membrane-associated protein encoded by this gene is a member of the superfamily of ATP-binding cassette (ABC) transporters. ABC proteins transport various molecules across extra- and intracellular membranes. ABC genes are divided into seven distinct subfamilies (ABC1, MDR/TAP, MRP, ALD, OABP, GCN20, White). This protein is a member of the ABC1 subfamily. Members of the ABC1 subfamily comprise the only major ABC subfamily found exclusively in multicellular eukaryotes. The full transporter encoded by this gene may be involved in development of resistance to xenobiotics and engulfment during programmed cell death. [provided by RefSeq, Jul 2008] (NCBI Entrez Gene Database, 21)

Genes (10):
ABCC1, SFTPC, ABCG2, STAT3, ABCA3, ABCA2, ABCA17P, SALL4, LAMP3, ABCB1
